Organism: Homo sapiens
Source: ChEA3 tissue library, hematopoietic
Content: genes co-expressed with the factor in samples of this tissue

Co-expressed genes (300):
CT45A9, CT45A8, CT45A10, GAPDHP48, RP5-892F13.2, IGDCC4, RP11-575M4.1, RP11-267C16.2, OR52A4P, RP11-1007J8.1, WBP1LP3, ST13P13, ELL2, OC90, DCAF10, RP11-400G3.3, VN1R67P, CLIC4P3, CT45A5, RP11-321E2.9, RP11-681L4.2, ANOS1, RP11-321E2.7, RP11-160H12.3, MYH14,
PDE1C, MARVELD2, CT45A1, RP11-10G15.4, C19orf18, RP1-130L23.1, BHLHE41, HOXA9, CXADRP2, SYDE2, FABP5P12, RP11-403I13.10, RP11-427P5.2, OR5J1P, MED6P1, CUBNP1, SGCG, RP11-791G16.2, OR3B1P, BEGAIN, BTN3A2, TKTL2, RP3-340B19.2, AC027612.6, TJP1,
AC010878.3, COL9A2, G2E3, MAGEB10, SLC11A1, RP11-301G19.2, STARD8, RNF217, ATP4A, RP11-578F21.13, ERBB4, TMEM200C, HOXA10, RP13-128O4.3, MTND2P12, TNF, GPR37, AIFM3, NR2E1, RP11-613G13.1, LPL, SLC34A2, RP5-1100H13.3, RP11-57A24.2, RP11-403B2.10,
RP11-428P16.3, WHAMMP2, MBTPS2, KREMEN1, BAMBI, TP73, NAGPA, GGT3P, MSLN, CLCN5, KRTAP10-3, LPAL2, ADGRG7, PCDH17, SERBP1P6, NR5A1, NPBWR1, FBN2, PKD1P5, ASB15, ING5, RBFA, ADAM11, PARP10, RP11-12A20.7,
VSIR, EREG, GALNT8, CACNA2D4, CD163, PACRG, TCP11X2, CPSF1, VTA1P1, SLIT3, CARD9, CFP, PLB1, SLC38A8, TRBV26OR9-2, RP11-201K10.3, IL13RA1, CSTA, DGKG, SYNGAP1, ACTC1, AC055876.1, FAM221A, KCNQ1, CST1,
TLN1, CST2, CTD-3214H19.16, AC005943.2, WAS, RP11-361F15.5, HAND1, ITLN2, PER1, ARHGAP28, CT45A2, RP11-26F2.2, NCOR2, INTS2, CPN2, DGKQ, INSR, TNNT1, IMPDH1, KCNV1, OR2H1, PKD1, ERHP1, RP13-225O21.5, FRAS1,
RP11-799D4.1, ITGB2, HAPLN1, RP11-443C10.3, CDY11P, CRY2, CYB5R2, ITGAM, SCRIB, PCDHB5, PPARGC1A, ATF6B, RAP1AP, NDUFS5P6, AC087163.2, PGAM1, RP5-884M20.4, HLX, LL22NC03-24A12.8, HMGN2P4, APOBEC3D, SPACA1, RAB5C, RLN3, RP11-54J7.2,
AP000859.4, RP13-157F18.2, FLNA, PODXL, RP11-153I24.5, TCP10L3, MTCO2P15, OR2P1P, INPPL1, CTD-2503O16.3, CCL27, PIGP, SUMO3, FGR, CTSZ, NBPF15, RP11-42L13.3, ALDH3B1, OR7E85P, FOXE3, RPRM, ABHD17AP9, BRS3, SLCO2A1, MICAL1,
CALM3, CTC-518B2.8, RAB43, AC013404.1, FES, PRTG, STAC3, TSPO, TEX35, AKR7L, FGF2, TPST2P1, SPNS1, BCL7C, SYTL1, RP11-925D8.1, PCDH9, RP11-2H8.3, QRFP, OR10J4, SUMO1P1, SALL1, PLD4, GAGE12E, RPL12P23,
PP2D1, GSN, LIN28A, ARHGEF1, PCDHB15, RALY, SP6, SOX17, RP11-294C11.9, AC009238.6, ZYX, CLDN6, RP1-13D10.2, CMC2, BAG6, CTC-224D3.1, EVX1, LRCH4, TRBV5-6, FIGNL2, CD164L2, PPP1R9B, CNIH4, RP11-1212A22.1, ESRP1,
SKIDA1, RNASEH1P1, ZNF385A, RP11-432I13.6, COL11A1, FBLN2, FLRT3, NUCKS1P1, NRP1, HSF1, RGL2, PKN1, GPR27, ATXN7L3, NPEPL1, MAN2B1, SIPA1, FOXRED2, PFKL, RP11-1003J3.1, NFAM1, GLCE, GRINA, CTD-2503O16.1, EFHD2,
RP11-321E2.8, RP11-618P13.1, IFNA2, PCDHGA3, CUBNP2, ZNF467, AC087499.7, ALG1L11P, ITPK1, DLG4, MYL7, MAGEA5P, ARHGEF10L, CD1D, CD4, CCKBR, HOXA11, ARHGDIA, GRN, PNPLA2, TCF7, CHMP4B, INSL6, PAPOLB, DNAAF9

Transcription factor: NKX2-5 (NK2 homeobox 5)
